Organism: Mus musculus
Source: miEAA, NPInter mature

microRNAs (1):
mmu-miR-384-3p

microRNA set: NONMMUG028080
